Organism: Homo sapiens
Source: Harmonizome
Statements describing functions of genes distilled from biomedical publications

fatalities: CALCA, CRP, OPRM1, TREM1
granulesdependent: FAS, PRF1
tissueurinary: ERG, PCA3, TMPRSS2
puerperal: F7, HTR2A, HTR2C, LPL
systemmethylphenidate: ABCB1, BDNF
as2o3induced: BCL2, CBL, GSTP1
cdk8cycc: CCNC, CDK8
ager1: AGER, DDOST
migrationmetastasis: RACK1, RAPGEF3, RHOA
cdc2l5: CDK13, SRSF1
imperfectaehlersdanlos: COL1A1, COL1A2
arginine194tryptophan: GGH, XRCC1
sarcomaperipheral: ERG, EWSR1, FLI1
moderatetoadvanced: APOE, STH
moesinnhe1: MSN, SLC9A1, TLN1
mir12913p: MIR129-1, MIR129-2
amides: ESD, GPR119, NR1H2
egfrakt: AKT1, EGFR, HIF1A, HTRA1
nucleicacidbinding: EIF5, RBM25
  Interacting selectively and non-covalently with any nucleic acid. (Gene Ontology, GO_0003676)
ironrelease: LTF, TF, TFRC
ctog: COL17A1, F11
cdc5lplrg1: CDC5L, HNRNPM, PLRG1
egfrsrc: ANXA2, EGFR, SRC
diamine: AOC1, GSTP1, ICAM1
checkpointindependent: CCNA2, CDC20, CKS1B
brainseeking: IGF1R, MMP1, MMP9
b16f1: ADAM15, IL23A
factor23fgf23klotho: FGF23, KL
checkpointdeficient: MUS81, RAD52
handles: ABCB1, ASF1A, ASF1B

Collection: GeneRIF Biological Term Annotations
